Organism: Gallus gallus
Source: Gene Ontology annotations
Aspect: molecular function
Evidence codes: IBA biological aspect of ancestor; IEA electronic annotation

Genes annotated directly (2):
- UGT8 (UDP glycosyltransferase 8): enables, IEA
- UGT8L (UDP glycosyltransferase 8 like): enables, IBA

GO term: N-acylsphingosine galactosyltransferase activity
Catalysis of the reaction: N-acylsphing-4-enine + UDP-alpha-D-galactose = a beta-D-galactosyl-(1<->1')-N-acylsphing-4-enine + H+ + UDP.
Identifier: GO:0003851
Synonyms: 2-hydroxyacylsphingosine 1-beta-galactosyltransferase activity
Parent terms: is a UDP-galactosyltransferase activity
